Organism: Homo sapiens
Source: Human Phenotype Ontology gene annotations

Genes with this phenotype in their diseases (4):
- ROR2 (ROR family WNT receptor 2): autosomal recessive Robinow syndrome (OMIM:268310, 1/2)
- RBBP8 (RB binding protein 8, endonuclease): Jawad syndrome (OMIM:251255)
- MASP1 (MBL associated serine protease 1): 3MC syndrome 1 (OMIM:257920)
- IHH (Indian hedgehog signaling molecule): acrocapitofemoral dysplasia (OMIM:607778, 2/2)

Phenotype: Single interphalangeal crease of fifth finger
Presence of only one (instead of two, as normal) interphalangeal crease of the fifth finger.
Identifier: HP:0006216
Synonyms: Fifth finger single interphalangeal crease
Parent terms: is a Absent phalangeal crease
